Organism: Mus musculus (genes given as human orthologs)
Source: Harmonizome dataset Allen Brain Atlas Adult Mouse Brain Tissue Gene Expression Profiles
Set type: tissue
Association: gene-tissue associations by differential expression of gene across tissues
Measurement: gene expression by in situ hybridization

High expression (275):
ALAS2 CDH1 MSRB3 DDIAS PRSS27 CABCOCO1 PYGM NTSR2 TAB3 ARRDC5 HAUS7 C4orf36 CDC25B LAMC2 PPID MSS51 NIM1K ANTXR1 FABP6 KRTAP15-1 NSL1 HNF4G IL6 C1orf50 SLC10A1
CORT NFIX ZNF569 CPLX3 CXCL2 ZNF260 PIGC EPG5 TKTL2 TOP2B SYPL2 POLR2H ASCL2 OR9A2 PDLIM1 TMEM44 POLR3G LOC101928761 MRPS17 ZIC5 RDM1 PPIL1 LHX9 STAT4 SPESP1
OR1D2 NPM3 DLGAP1 KLHDC3 PIGL ZNF471 YIPF7 CDCA3 STRBP FDX1 MMP14 DEPDC1 TBX22 DKK3 SOX14 ARFIP1 MARCHF9 ZNF239 PRSS38 CARS1 MAP3K9 SLC26A9 ZBTB16 CHCHD4 CYTH4
OR1B1 TOX ACBD7 RNF144A OPLAH ZNF558 DENND5B MADD HNF1A RNF212 CD3G TRPM5 UBQLN2 CAD PLCB2 RGS13 ANPEP PAWR PGAM5 ARHGEF39 SASH3 TRIM23 LPP TFCP2L1 OR4N5
GALNT9 DNAAF3 CXorf65 MEI4 TES INO80D OSMR KLRG1 SATB1 PDCD1LG2 PUS10 ANGPT4 TWIST2 MMP8 ZYG11A DNHD1 DKKL1 BHLHE23 LOC100129924 HS6ST3 TGS1 ZMIZ2 TRIM32 KIF22 TBC1D30
FYB2 MAN2A1 CSRNP3 RB1 FSHR JCAD GPM6A SOX17 C20orf173 MST1R MLYCD TXNDC16 CD34 PKNOX2 OR4Q3 NEU3 TRAK2 PIM3 CREBBP SMC1A SCAI HCN1 MEI1 GPR161 TRHDE
VPS13A TBC1D24 TMPRSS12 ALX4 MGRN1 YBX3 MLIP OXGR1 PCMTD2 RHOBTB2 CIDEA BTBD8 CYFIP2 CDK2 NHERF4 LOC728637 NME8 FAT4 GALE MRGPRX4 LITAF FAM229B RHCG PRSS58 ZBTB42
FHIP1B ZPBP SLC15A3 ADCY8 WDR62 ASAP1 R3HDM2 SERPINI1 SHISA5 YES1 SPEF2 ADNP2 IFT122 FXYD4 H2BW2 ZNF326 REC114 CLVS1 ABCD2 ATP9B PSD3 BRD9 PARP12 ADGRA1 KLF6
IL2RA USP43 TTK SUN1 HERC4 DCLK1 VAMP5 KBTBD4 STX3 ABCG8 HSD11B1 SCN1B FAM3C TAF12 CLCN2 NDST3 NUDT19 LRG1 FEZF2 GNL2 ABCB6 FAAP24 CFAP57 NUDT4 PTGES3L
WDR73 CXADR TNFRSF13C FBXL7 CASQ1 TEX30 LMO4 MAPK10 TXNL4B FANCB KLF9 KLHL28 NPNT ZSWIM5 SRPK2 DUSP3 HVCN1 HNRNPL FRMD6 B3GALNT2 PLXNA1 PSMB8 EFTUD2 BHLHE40 USP51
COL8A1 CBX1 BCL11A P2RX2 SPATA2 USF1 DLX4 ETV1 PDZRN3 WNT10A PAMR1 KNTC1 PLEKHS1 NDEL1 SLC5A8 TWF2 HNRNPU LRP1 SSTR4 SULF2 ATP5MK CCN1 SFTPA1 ADAM20 SLC15A1

Low expression (372):
CDA, MKRN1, MEPE, GPR45, AQP5, SPRY1, C2orf68, GLB1L2, PRSS56, ACCS, GPR174, GGT1, WDSUB1, B3GNT8, UBE2G2, JMJD8, CRABP1, LRMDA, EPB42, LDHD, SGPP1, MORC4, PLBD1, ADGRE1, PLPP4,
PEAR1, SLC40A1, ADAM2, C3orf52, TRPC7, TMEM39B, ZFAND5, ADAM11, HAUS4, APOBEC4, EDAR, GMPS, SLC10A7, HAUS8, DNAAF2, MAGEB5, CAMSAP1, DLK1, ERCC4, NKAIN2, FAM162A, UPP2, CCL19, ZKSCAN8, BUB1,
XKR8, SNX8, ADAMTS19, LSM2, SFRP2, RCC1, ADCY4, DNAJC16, ASF1B, ADAMTS12, GPX7, HPCAL1, MAGEL2, DYNLT4, FAM149B1, FGF19, AMDHD2, RTP1, FOXI1, LYZL1, FAM227B, MELTF, SLC41A3, BFSP1, LIG1,
BID, SRPX, EPS8L3, HLCS, RRAD, SLC9A3, INO80C, TBXAS1, ABCD4, IL1A, PCYT1B, RIN2, TTC12, TMEM101, PRR15L, FKBP14, CEP55, DYRK1A, TMC1, RPL12, POLD2, GASK1A, APOC2, E4F1, IL15RA,
KDM2B, CMTM7, TAP1, RADIL, NXNL2, TCIM, DDB2, NOP10, SNX22, HTR7, NFU1, MARCO, GRIN3B, FOXB1, ACADS, DMBX1, FGF20, EEF1D, PTGR2, ARHGEF16, NEK5, LRRC43, IRGM, PLCH1, METTL15,
SHROOM1, PARD6G, PIGW, HSD3B1, TMUB1, CCDC137, CCR9, ZXDC, SLC12A7, TMEM248, ISLR2, NAT8, SHQ1, PIF1, MEP1A, BOLL, ENOX2, TNFSF8, TSPAN4, ABCA7, MAB21L3, FIMP1, NDUFAF1, DHRS7, EMP3,
SELL, TRIM26, ZNF654, PIBF1, JAML, SRBD1, DENND10, WDHD1, MAPK15, DBH, PAICS, P4HA2, PABPC4, IRF6, SEC16B, COMTD1, DCTD, UCMA, OS9, VCP, VIPR2, COX4I2, POLR3E, NID2, PNMA3,
REM1, MRPS12, RASSF1, MRPS5, MGAM, BACE2, ATM, SMC1B, CBY3, ABRACL, RPS13, FMO5, PPCS, SEMA5B, MMP27, MREG, STEAP1, LIAS, GGN, NBR1, SUV39H2, IFT70A, WDR43, ZNF551, ACACB,
CIAO2A, EPS15L1, GBA1, SLC33A1, IL13RA2, ZNF503, ZC3H8, PLET1, PAFAH2, EMILIN3, RBM11, AKR1B10, DNAJC19, FRMD4A, RCBTB2, TRIM24, CGRRF1, ENO4, THOC3, MSLN, KATNBL1, GSDMA, SOX11, CNGA2, GPR84,
DIS3L, APOM, EFL1, WNT7B, CCDC85A, AKTIP, BBOX1, DACH2, RASA4, G3BP1, GTF2H2, VAT1, SPAG1, DHX40, NCAPG, HEXD, ZNF423, TPP2, IFT52, MVD, RABL2A, CCDC181, ANXA9, NOXA1, AIMP2,
PTGDR2, FBLN7, TPGS2, DUSP28, KATNA1, GAL, TLR2, PTGER2, TAS2R1, PCIF1, NLE1, PSMB10, ADGRF3, GLS, LRRC14, IDNK, HACD1, DPH7, PLAU, TATDN3, OOEP, CFAP95, LRRIQ4, SLC29A1, TFPT,
CXCL16, SCPEP1, NSUN5, DPAGT1, SERPINA5, COQ8B, TBC1D4, SLC16A8, AMACR, ADAMTS5, ARHGEF37, RAD9B, NEGR1, ODF2L, SCRIB, PGD, OR2T6, TMLHE, ARHGAP22, WFDC2, USP16, PGLYRP2, SYT6, MDC1, DBNL,
TMEM186, ZBTB7C, MRPL46, SSUH2, EIF2B3, SELENOO, ZBTB48, BNIPL, AURKB, PRPSAP1, WNT3, WNT7A, SPG11, DTNA, KRTCAP2, FCER1A, ARMC12, RNF224, PCDH17, ABHD15, ZNF521, RBM5, DPM3, AQP9, PNPT1,
ADRM1, HEPACAM, DNAJA4, SLC12A4, ETAA1, UTP6, NMUR1, AKAP8, MYBBP1A, FEZF1, ZNF618, SLC36A4, PDCD11, LPO, VPS72, WNT3A, TCTA, UPK1B, TMPRSS11D, GOLGA4, DHCR7, GRID2IP, DCPH1, ADM, BNIP1,
TRIM42, NUP37, BAHCC1, MYO1G, C21orf91, EPHA8, TAF4B, WEE2, PCMTD1, CD226, NADSYN1, FGL1, ASCC3, ELF2, FKTN, CFB, RAB44, PAG1, LGALS8, MCTP1, SMARCA2, NCK1

Set: layer 2 of CCx
